Organism: Homo sapiens
Source: SMPDB, Enrichment Map gene sets

Genes (62):
- PSAO
- At1g32060
- ATP5F1E (ATP synthase F1 subunit epsilon)
- psbK
- psbM
- TIM
- SCGB2A2 (secretoglobin family 2A member 2)
- GAPA1
- PSBO1
- DRT112
- PGK1 (phosphoglycerate kinase 1)
- PSAG
- atpB
- atpA
- psbT
- PSB27-1
- CFBP1
- psaJ
- PSBS
- FAAH (fatty acid amide hydrolase)
- petA
- petC
- psbL
- psbE
- LFNR1
- psbH
- ALB3
- PSAE1
- At3g55800
- PSBW
- psbF
- psbD
- petD
- GLI1 (GLI family zinc finger 1)
- RBCS-1A
- PSAL
- At1g63290
- atpH
- rbcL
- PSAN
- PSAF
- FBA1
- psaA
- TKL-1
- psbB
- PSAH2
- YMF19
- ATPC1
- PSBR
- psbC
- psbI
- psaC
- ATP5IF1 (ATP synthase inhibitory factor subunit 1)
- psbJ
- PSBQ1
- ATPD
- psbA
- RPI1
- psaD1
- PSB28
- PSAK
- psaI

Pathway: Photosynthesis
Identifier: SMP0012089
